# Tnfaip8l2

Organism: Mus musculus
Source: miEAA, miRTarBase mature

microRNAs (1):
- mmu-miR-21a-5p
